Hsp90 protein binding
Xenopus tropicalis, Gene Ontology annotations

Binding to Hsp90 proteins, any of a group of heat shock proteins around 90kDa in size.

Identifier: GO:0051879
Synonyms: Hsp90 binding; Hsp90 class protein binding
Parent terms: is a heat shock protein binding
Aspect: molecular function
Evidence codes: IBA biological aspect of ancestor; IEA electronic annotation

Genes annotated directly (4):
- ahsa1 (AHA1, activator of heat shock 90kDa protein ATPase homolog 1): enables, IEA
- ptges3 (prostaglandin E synthase 3): enables, IEA; IBA
- ptges3l (prostaglandin E synthase 3 like): enables, IEA; IBA
- ttc4 (tetratricopeptide repeat domain 4): enables, IEA; IBA

Genes annotated directly: enables, IBA (7):
unc45b telo2 fkbp6 ppef2 pacrg unc45a stip1
